regulation of axon regeneration
Macaca mulatta, Gene Ontology annotations

Any process that modulates the frequency, rate or extent of axon regeneration.

Identifier: GO:0048679
Parent terms: is a regulation of response to external stimulus; is a regulation of neuron projection regeneration; is a regulation of response to wounding
Regulates: regulates axon regeneration
Child terms with annotated genes: positive regulation of axon regeneration (2); negative regulation of axon regeneration (7); regulation of optical nerve axon regeneration (1)
Aspect: biological process
Evidence codes: IEA electronic annotation

Genes annotated directly (1):
- STK24 (serine/threonine kinase 24): involved in, IEA

Further genes annotated to more specific terms (9):
- KREMEN1 (kringle containing transmembrane protein 1)
- INPP5F (inositol polyphosphate-5-phosphatase F)
- RTN4RL1 (reticulon 4 receptor like 1)
- EPHA4 (EPH receptor A4)
- RTCA (RNA 3'-terminal phosphate cyclase)
- SCARF1 (scavenger receptor class F member 1)
- RTN4R (reticulon 4 receptor)
- PTPRS (protein tyrosine phosphatase receptor type S)
- GRN (granulin precursor)
